# intestinal type G enteroendocrine cell differentiation

Organism: Macaca mulatta
Source: Gene Ontology annotations
Aspect: biological process
Evidence codes: IEA electronic annotation

The process in which relatively unspecialized cells acquire specialized structural and/or functional features of an intestinal type G enteroendocrine cell. Intestinal type G enteroendocrine cells are found in the stomach and duodenum and are responsible for the secretion of gastrin and enkephalin.

Genes annotated directly (1):
- ARX (aristaless related homeobox): involved in, IEA

Identifier: GO:7770021
Parent terms: is a enteroendocrine cell differentiation; is a neuroendocrine cell differentiation
